HOXB9
Homo sapiens, Harmonizome dataset MotifMap Predicted Transcription Factor Targets

homeobox B9. This gene is a member of the Abd-B homeobox family and encodes a protein with a homeobox DNA-binding domain. It is included in a cluster of homeobox B genes located on chromosome 17. The encoded nuclear protein functions as a sequence-specific transcription factor that is involved in cell proliferation and differentiation. Increased expression of this gene is associated with some cases of leukemia, prostate cancer and lung cancer. [provided by RefSeq, Jul 2008] (NCBI Entrez Gene Database, 3219)

Set type: transcription factor
Association: target gene-transcription factor associations predicted using known transcription factor binding site motifs
Measurement: association by computational motif search

Genes (3):
DLGAP1 HNF4A ZEB2
